Organism: Mus musculus
Source: miEAA, GO Annotations indirect mature

microRNAs (46):
mmu-miR-1192 mmu-miR-1195 mmu-miR-1199-5p mmu-miR-15a-5p mmu-miR-188-5p mmu-miR-1b-5p mmu-miR-21a-5p mmu-miR-26a-5p mmu-miR-297a-5p mmu-miR-297b-3p mmu-miR-3060-3p mmu-miR-3065-5p mmu-miR-3082-5p mmu-miR-3089-5p mmu-miR-3473c mmu-miR-34b-5p mmu-miR-370-3p mmu-miR-466a-3p mmu-miR-466b-3p mmu-miR-466c-3p mmu-miR-466d-3p mmu-miR-466d-5p mmu-miR-466e-3p mmu-miR-466f-3p mmu-miR-466i-5p
mmu-miR-466k mmu-miR-466l-5p mmu-miR-466m-3p mmu-miR-466n-3p mmu-miR-466o-3p mmu-miR-466p-3p mmu-miR-467f mmu-miR-467g mmu-miR-495-3p mmu-miR-664-3p mmu-miR-666-3p mmu-miR-668-3p mmu-miR-669m-3p mmu-miR-713 mmu-miR-759 mmu-miR-7a-5p mmu-miR-883a-3p mmu-miR-883a-5p mmu-miR-883b-3p mmu-miR-96-3p mmu-miR-99b-5p

microRNA set: response to nutrient levels (GO:0031667)
